# amino acid transport (GO:0006865)

Organism: Homo sapiens
Source: miEAA, GO Annotations indirect mature

microRNAs (638):
hsa-miR-634, hsa-miR-4726-3p, hsa-miR-125b-2-3p, hsa-miR-106a-5p, hsa-miR-5011-3p, hsa-miR-3668, hsa-miR-940, hsa-miR-5001-3p, hsa-miR-6766-5p, hsa-miR-142-5p, hsa-miR-145-5p, hsa-miR-365a-5p, hsa-miR-378a-5p, hsa-miR-34a-5p, hsa-miR-4646-3p, hsa-miR-5008-5p, hsa-miR-92b-3p, hsa-miR-1825, hsa-miR-7977, hsa-miR-3156-3p, hsa-miR-4292, hsa-miR-4778-3p, hsa-miR-4717-5p, hsa-miR-6501-5p, hsa-miR-4644,
hsa-miR-3192-3p, hsa-miR-877-3p, hsa-miR-2681-3p, hsa-miR-6880-5p, hsa-miR-654-5p, hsa-miR-520g-3p, hsa-miR-3664-3p, hsa-miR-5690, hsa-miR-6746-3p, hsa-miR-23b-3p, hsa-miR-4717-3p, hsa-miR-181b-5p, hsa-miR-6888-3p, hsa-miR-5186, hsa-miR-509-5p, hsa-miR-3674, hsa-miR-4474-3p, hsa-miR-6791-3p, hsa-miR-4709-5p, hsa-miR-4695-3p, hsa-miR-6778-3p, hsa-miR-302a-3p, hsa-miR-1267, hsa-miR-615-3p, hsa-miR-30b-3p,
hsa-miR-4769-3p, hsa-miR-342-3p, hsa-miR-3619-3p, hsa-miR-212-3p, hsa-miR-767-5p, hsa-miR-15b-5p, hsa-miR-1224-3p, hsa-miR-3148, hsa-miR-4722-3p, hsa-miR-1226-3p, hsa-miR-3147, hsa-miR-548as-3p, hsa-miR-4772-3p, hsa-miR-4498, hsa-let-7e-5p, hsa-miR-4436b-5p, hsa-miR-455-3p, hsa-miR-6072, hsa-miR-6807-5p, hsa-miR-3681-3p, hsa-miR-302b-3p, hsa-miR-520b-3p, hsa-miR-1976, hsa-miR-1245b-3p, hsa-miR-657,
hsa-miR-4306, hsa-miR-3182, hsa-miR-4775, hsa-miR-320d, hsa-miR-3622b-5p, hsa-miR-1343-3p, hsa-miR-651-3p, hsa-miR-5692b, hsa-miR-6514-3p, hsa-miR-6744-3p, hsa-miR-219b-3p, hsa-miR-4704-5p, hsa-miR-4284, hsa-miR-31-3p, hsa-miR-6720-3p, hsa-miR-1260a, hsa-miR-4538, hsa-miR-6790-5p, hsa-miR-4676-5p, hsa-miR-3074-5p, hsa-miR-4638-5p, hsa-miR-21-5p, hsa-miR-4800-5p, hsa-miR-2113, hsa-miR-1304-3p,
hsa-miR-219a-1-3p, hsa-miR-4451, hsa-miR-4287, hsa-miR-6872-3p, hsa-miR-1234-3p, hsa-miR-6893-5p, hsa-miR-365a-3p, hsa-miR-125a-5p, hsa-miR-1281, hsa-miR-6839-3p, hsa-miR-93-5p, hsa-miR-6747-3p, hsa-miR-27a-3p, hsa-miR-4650-3p, hsa-miR-500b-3p, hsa-miR-4279, hsa-miR-548ai, hsa-miR-590-3p, hsa-miR-124-5p, hsa-miR-6780a-3p, hsa-miR-301a-3p, hsa-miR-6858-5p, hsa-miR-671-5p, hsa-miR-6855-5p, hsa-miR-203b-3p,
hsa-miR-27b-3p, hsa-miR-195-5p, hsa-miR-181c-5p, hsa-miR-4728-5p, hsa-miR-548ag, hsa-miR-6852-3p, hsa-miR-5680, hsa-miR-151a-3p, hsa-miR-5195-3p, hsa-miR-6792-3p, hsa-miR-381-5p, hsa-miR-489-3p, hsa-miR-548c-3p, hsa-miR-4428, hsa-miR-8066, hsa-miR-1827, hsa-miR-4485-5p, hsa-miR-4689, hsa-miR-762, hsa-miR-6879-3p, hsa-miR-185-5p, hsa-miR-4424, hsa-miR-302f, hsa-miR-5697, hsa-miR-6876-5p,
hsa-miR-6079, hsa-miR-6746-5p, hsa-miR-3688-3p, hsa-miR-922, hsa-miR-4499, hsa-miR-1296-3p, hsa-miR-1238-5p, hsa-miR-153-5p, hsa-miR-143-5p, hsa-miR-3978, hsa-miR-1238-3p, hsa-miR-320a-3p, hsa-miR-6513-5p, hsa-miR-492, hsa-miR-3170, hsa-miR-5197-5p, hsa-miR-3120-3p, hsa-miR-4690-5p, hsa-miR-188-3p, hsa-miR-185-3p, hsa-miR-493-3p, hsa-miR-152-3p, hsa-miR-6851-5p, hsa-miR-4507, hsa-miR-509-3-5p,
hsa-miR-6811-3p, hsa-miR-4797-3p, hsa-miR-6767-3p, hsa-miR-6516-5p, hsa-miR-3153, hsa-miR-4658, hsa-miR-6742-3p, hsa-miR-20a-5p, hsa-miR-6828-5p, hsa-miR-148b-3p, hsa-miR-4711-5p, hsa-miR-8068, hsa-miR-1909-3p, hsa-miR-125a-3p, hsa-miR-652-3p, hsa-miR-3934-5p, hsa-miR-1251-3p, hsa-miR-3159, hsa-miR-6840-3p, hsa-miR-216a-3p, hsa-miR-101-3p, hsa-miR-548s, hsa-miR-3909, hsa-miR-4742-3p, hsa-miR-125b-5p,
hsa-miR-4446-5p, hsa-miR-4295, hsa-miR-4743-3p, hsa-miR-5583-3p, hsa-miR-1255a, hsa-miR-6124, hsa-miR-5704, hsa-miR-377-3p, hsa-miR-6733-5p, hsa-miR-4699-3p, hsa-miR-4483, hsa-miR-5001-5p, hsa-miR-8076, hsa-miR-134-5p, hsa-miR-6771-5p, hsa-miR-324-3p, hsa-miR-1255b-5p, hsa-miR-3140-3p, hsa-miR-6796-3p, hsa-miR-92a-3p, hsa-miR-7852-3p, hsa-miR-574-5p, hsa-miR-2115-3p, hsa-miR-512-5p, hsa-miR-1247-3p,
hsa-miR-5698, hsa-miR-199a-5p, hsa-miR-4418, hsa-miR-892c-5p, hsa-miR-23b-5p, hsa-miR-4789-3p, hsa-miR-433-3p, hsa-miR-454-3p, hsa-miR-363-3p, hsa-miR-514b-3p, hsa-miR-499a-3p, hsa-miR-192-3p, hsa-miR-6808-5p, hsa-miR-6504-3p, hsa-miR-624-3p, hsa-miR-507, hsa-miR-6738-3p, hsa-miR-373-3p, hsa-miR-132-3p, hsa-miR-4530, hsa-miR-6832-3p, hsa-miR-3199, hsa-miR-4453, hsa-miR-5091, hsa-miR-6761-5p,
hsa-miR-942-3p, hsa-miR-218-5p, hsa-miR-660-3p, hsa-miR-3916, hsa-miR-1228-3p, hsa-miR-4255, hsa-miR-3680-3p, hsa-miR-4454, hsa-miR-635, hsa-miR-557, hsa-miR-205-5p, hsa-miR-6875-3p, hsa-miR-552-3p, hsa-miR-4489, hsa-miR-6853-3p, hsa-miR-4478, hsa-miR-491-5p, hsa-miR-8064, hsa-miR-328-3p, hsa-miR-520d-3p, hsa-miR-599, hsa-miR-4684-3p, hsa-miR-3677-5p, hsa-miR-1587, hsa-miR-6825-5p,
hsa-miR-670-3p, hsa-miR-6722-3p, hsa-miR-943, hsa-miR-4675, hsa-miR-7849-3p, hsa-miR-128-3p, hsa-miR-3166, hsa-miR-6783-5p, hsa-miR-510-5p, hsa-miR-6729-3p, hsa-miR-372-3p, hsa-miR-4259, hsa-miR-193b-3p, hsa-miR-4537, hsa-miR-331-3p, hsa-miR-1205, hsa-miR-32-5p, hsa-miR-3689c, hsa-miR-4639-5p, hsa-miR-4733-3p, hsa-miR-8081, hsa-miR-7702, hsa-miR-3620-5p, hsa-miR-4685-3p, hsa-miR-214-5p,
hsa-miR-18a-5p, hsa-miR-7114-5p, hsa-miR-513b-5p, hsa-miR-744-3p, hsa-miR-4438, hsa-miR-5006-3p, hsa-miR-3919, hsa-miR-3158-5p, hsa-miR-199b-5p, hsa-miR-640, hsa-miR-320b, hsa-miR-4430, hsa-miR-6817-5p, hsa-miR-3145-3p, hsa-miR-6804-5p, hsa-miR-3941, hsa-miR-619-5p, hsa-miR-330-3p, hsa-miR-1273h-5p, hsa-miR-564, hsa-miR-4652-3p, hsa-miR-6821-3p, hsa-let-7b-5p, hsa-miR-3913-5p, hsa-miR-3912-5p,
hsa-miR-3940-5p, hsa-miR-545-5p, hsa-miR-30c-2-3p, hsa-miR-4433a-3p, hsa-miR-607, hsa-miR-193b-5p, hsa-miR-9-5p, hsa-miR-5589-3p, hsa-miR-7106-5p, hsa-miR-8052, hsa-miR-889-3p, hsa-miR-3161, hsa-miR-4457, hsa-miR-340-5p, hsa-miR-6785-5p, hsa-miR-887-5p, hsa-miR-4786-5p, hsa-miR-4716-5p, hsa-miR-3666, hsa-miR-455-5p, hsa-miR-10a-5p, hsa-miR-5192, hsa-miR-4317, hsa-miR-1284, hsa-miR-5193,
hsa-miR-302d-3p, hsa-miR-606, hsa-miR-4727-5p, hsa-miR-520h, hsa-miR-6499-3p, hsa-miR-5701, hsa-miR-1293, hsa-miR-365b-5p, hsa-miR-6507-5p, hsa-miR-6074, hsa-miR-204-5p, hsa-miR-6829-3p, hsa-miR-4435, hsa-miR-6845-3p, hsa-miR-383-3p, hsa-miR-6857-5p, hsa-miR-4758-5p, hsa-miR-27b-5p, hsa-miR-6878-3p, hsa-miR-6844, hsa-miR-6847-3p, hsa-miR-3190-5p, hsa-miR-6727-3p, hsa-miR-3150b-3p, hsa-miR-485-5p,
hsa-miR-4429, hsa-miR-211-5p, hsa-miR-3124-3p, hsa-miR-4695-5p, hsa-miR-4649-3p, hsa-miR-6783-3p, hsa-miR-499b-5p, hsa-miR-136-5p, hsa-miR-3678-3p, hsa-miR-6883-5p, hsa-miR-3652, hsa-miR-369-3p, hsa-miR-6890-3p, hsa-miR-548ba, hsa-miR-1277-5p, hsa-miR-155-5p, hsa-miR-514a-3p, hsa-miR-23a-5p, hsa-miR-3529-5p, hsa-miR-450b-5p, hsa-miR-4731-5p, hsa-miR-550b-2-5p, hsa-miR-186-3p, hsa-miR-4776-5p, hsa-miR-5007-3p,
hsa-miR-150-5p, hsa-miR-6881-3p, hsa-miR-4763-3p, hsa-miR-3659, hsa-miR-15a-5p, hsa-miR-548m, hsa-miR-6857-3p, hsa-miR-377-5p, hsa-miR-9-3p, hsa-miR-375-3p, hsa-miR-1307-3p, hsa-miR-520c-3p, hsa-miR-105-5p, hsa-miR-4784, hsa-miR-5590-3p, hsa-miR-8485, hsa-miR-30a-5p, hsa-miR-130b-3p, hsa-miR-5585-3p, hsa-miR-3689b-3p, hsa-miR-575, hsa-miR-551b-5p, hsa-miR-452-3p, hsa-miR-506-5p, hsa-miR-6774-5p,
hsa-miR-3149, hsa-miR-6890-5p, hsa-miR-26b-5p, hsa-miR-4642, hsa-miR-6868-3p, hsa-miR-4517, hsa-miR-4682, hsa-miR-589-3p, hsa-miR-194-3p, hsa-miR-365b-3p, hsa-miR-500a-5p, hsa-miR-3922-3p, hsa-miR-3665, hsa-miR-4691-5p, hsa-miR-1295b-3p, hsa-miR-1207-5p, hsa-miR-6780a-5p, hsa-miR-6086, hsa-miR-3194-5p, hsa-miR-6788-5p, hsa-miR-382-5p, hsa-miR-30c-1-3p, hsa-miR-6790-3p, hsa-miR-4492, hsa-miR-3689a-3p,
hsa-miR-3661, hsa-miR-379-5p, hsa-miR-149-3p, hsa-miR-548e-5p, hsa-miR-4733-5p, hsa-miR-320c, hsa-miR-367-5p, hsa-miR-24-3p, hsa-miR-4762-3p, hsa-miR-7111-3p, hsa-miR-4741, hsa-miR-374a-5p, hsa-miR-6729-5p, hsa-miR-3913-3p, hsa-miR-4251, hsa-miR-106b-5p, hsa-miR-412-3p, hsa-miR-6722-5p, hsa-miR-4666b, hsa-miR-504-3p, hsa-miR-4303, hsa-miR-4768-3p, hsa-miR-1206, hsa-miR-4701-5p, hsa-miR-3920,
hsa-miR-188-5p, hsa-miR-891a-3p, hsa-miR-520a-3p, hsa-miR-4450, hsa-miR-513a-5p, hsa-miR-8057, hsa-miR-6856-3p, hsa-miR-3135b, hsa-miR-192-5p, hsa-miR-17-5p, hsa-miR-20b-5p, hsa-miR-144-3p, hsa-miR-526b-3p, hsa-miR-4719, hsa-miR-130a-3p, hsa-miR-6891-3p, hsa-miR-15a-3p, hsa-miR-4715-3p, hsa-miR-4649-5p, hsa-miR-5692c, hsa-miR-3689d, hsa-miR-4757-5p, hsa-miR-6134, hsa-miR-4515, hsa-miR-2355-3p,
hsa-miR-651-5p, hsa-miR-1253, hsa-miR-578, hsa-miR-2115-5p, hsa-miR-4283, hsa-miR-19a-3p, hsa-miR-329-3p, hsa-miR-96-5p, hsa-miR-568, hsa-miR-335-3p, hsa-miR-6773-3p, hsa-miR-16-5p, hsa-miR-603, hsa-miR-764, hsa-miR-215-5p, hsa-miR-215-3p, hsa-miR-3176, hsa-miR-1269b, hsa-miR-6799-5p, hsa-miR-4771, hsa-miR-519d-3p, hsa-miR-3671, hsa-miR-6756-5p, hsa-miR-26a-5p, hsa-miR-6852-5p,
hsa-miR-4786-3p, hsa-miR-6770-5p, hsa-miR-191-5p, hsa-miR-6749-3p, hsa-miR-4731-3p, hsa-miR-301b-3p, hsa-miR-2467-3p, hsa-miR-498-5p, hsa-miR-196b-5p, hsa-miR-450a-1-3p, hsa-miR-139-3p, hsa-miR-140-3p, hsa-miR-571, hsa-miR-329-5p, hsa-miR-1250-3p, hsa-miR-335-5p, hsa-miR-448, hsa-miR-4258, hsa-miR-2116-3p, hsa-miR-6829-5p, hsa-miR-4313, hsa-miR-598-3p, hsa-miR-3926, hsa-miR-124-3p, hsa-miR-4643,
hsa-miR-6884-5p, hsa-miR-4252, hsa-miR-6791-5p, hsa-miR-1273h-3p, hsa-miR-521, hsa-miR-4476, hsa-miR-631, hsa-miR-4789-5p, hsa-miR-7110-3p, hsa-miR-6821-5p, hsa-miR-23a-3p, hsa-miR-137-3p, hsa-miR-6741-3p, hsa-miR-548at-5p, hsa-miR-122-5p, hsa-miR-6745, hsa-miR-6814-5p, hsa-miR-19b-3p, hsa-miR-7160-5p, hsa-miR-4722-5p, hsa-miR-6739-3p, hsa-miR-4694-3p, hsa-miR-7853-5p, hsa-miR-362-3p, hsa-miR-7974,
hsa-miR-363-5p, hsa-miR-4423-5p, hsa-miR-181d-5p, hsa-miR-148a-3p, hsa-miR-224-5p, hsa-miR-423-5p, hsa-miR-186-5p, hsa-miR-4755-5p, hsa-miR-4257, hsa-miR-4329, hsa-miR-410-3p, hsa-miR-2276-3p, hsa-miR-6758-3p, hsa-miR-29b-2-5p, hsa-miR-6849-3p, hsa-miR-665, hsa-miR-4311, hsa-miR-6832-5p, hsa-miR-1288-3p, hsa-miR-374b-5p, hsa-miR-3130-3p, hsa-miR-1260b, hsa-miR-4802-3p, hsa-miR-4740-5p, hsa-miR-3929,
hsa-miR-29a-5p, hsa-miR-570-3p, hsa-miR-1269a, hsa-miR-18a-3p, hsa-miR-939-3p, hsa-miR-562, hsa-miR-302c-3p, hsa-miR-623, hsa-miR-6748-5p, hsa-miR-3138, hsa-miR-1228-5p, hsa-miR-1227-3p, hsa-miR-570-5p, hsa-miR-5582-5p, hsa-miR-4801, hsa-miR-4756-3p, hsa-miR-3118, hsa-miR-4656, hsa-miR-181a-5p, hsa-miR-541-3p, hsa-miR-484, hsa-miR-3122, hsa-miR-3944-5p, hsa-miR-106a-3p, hsa-miR-6739-5p,
hsa-miR-7847-3p, hsa-miR-3664-5p, hsa-miR-582-5p, hsa-miR-5693, hsa-miR-3117-3p, hsa-miR-6779-5p, hsa-miR-6866-3p, hsa-miR-302e, hsa-miR-3679-3p, hsa-miR-520e-3p, hsa-miR-7107-5p, hsa-miR-7151-3p, hsa-miR-544a
